ZNF250 (zinc finger protein 250)
Homo sapiens, ChEA3, ARCHS4 co-expression library

Content: the 300 genes whose expression follows the factor's most closely across public RNA-seq samples

Co-expressed genes (300):
RBBP4, TAS2R4, ZNF716, ZNF713, ZNF793, TCF23, ZBTB8B, AIMP1P1, FAM221A, U2AF2, AP4S1, ZNF774, HCAR1, TUBA1A, PKD1L2, CA5A, OR7D2, OLA1P3, ACBD7, LINC02210, KIR3DX1, UPF1, ZNF891, KIAA0825, NPFFR1,
TRIM73, MCF2L2, ATXN7L3, SZRD1, ISY1-RAB43, CHMP4B, TMEM266, TSLIG3C, GANAB, RNFT2, KCNG4, NACC1, ZNF674, PCDHA4, ZNF726, HDGF, FOXG1, ZNF382, FAM227A, FOXL2NB, SPATA6L, NOP9, LHFPL5, PPP5D1P, SOX11,
MLLT11, ZNF556, DPYSL2, FAM120A, SSBP2, PRPF19, ZNF785, NFE2L1, APH1A, MOGAT3, TMEM105, EIF4G1, ZNF665, CAPNS1, NUCB1, PAAF1, LRRC49, CATSPERG, RAD23B, MOGS, MORN3, RAB1B, KCNV1, GTF2IP7, CABP4,
LRRC59, HNRNPL, RILPL1, POU5F2, ZNF8, DRAXIN, BCAS4, MINK1, CFAP69, P4HB, SMAP1, PLA2G4C, HINFP, SDF4, WSB1, GPR137C, CCDC122, PBX2, TLCD2, NICN1, NMNAT1, ARF3, ATP1A4, IZUMO2, MRPS17P1,
ZNF829, HTN1, NELFB, NUGGC, ZBTB8A, PRKCSH, TMC2, MARCHF6, P2RX5-TAX1BP3, ZNF431, KIF6, GTF2IRD2, ASPA, TMEM116, FAM228B, ZDHHC5, HNRNPUL1, ZDHHC15, LAMP1, CCDC30, DEPDC4, ACOT11, BAG6, TRAF7, ASB3,
BLTP2, IGFL4, GLIPR1L2, YKT6, GALR1, ZNF506, ZNF566, MYH9, WTIP, AKT1, MAP1B, TIGD1, PCDHA9, ATAT1, KCTD19, C5AR2, ZNF568, PDE4C, MGAT4B, NREP, PRRC2A, ZNF286B, STMND1, FGF13, LRRC57,
MBD5, RAB35, RAD52, CYP27C1, HYKK, NXNL2, CCNB3P1, INPPL1, GNB1, TAOK2, MLEC, CRMP1, CEACAM22P, PTBP2, RGPD5, ZNF675, GLYR1, EFCAB6, OTUD6A, LASP1, PCBD2, CCDC90B, PCDHB1, PSPN, PDZD7,
HDLBP, SUPT6H, IZUMO1, FLII, TLN1, ZNF835, EFCAB12, TRMT9B, MAS1, WDR1, PPP6R1, TRAPPC2, ZNF385C, MAGI2, ZNF99, CHRNA7, SPIRE2, F2RL3, MPPED2, TPH2, XKR5, AMD1P4, ADGRD2, MPV17L, RAB5C,
SEC61A1, ZFP14, CLUH, TFE3, MED17, EEF2, CSNK1G2, FBXO48, CTDNEP1, WFDC1, ZNF850, CENPB, NPAP1, TMEM213, TMEM259, EYS, COX18, ATP1A1, PRR19, HIRA, ZNF554, LETM2, INTS1, GLB1L3, PPP1R9B,
RHBG, CNR2, CATIP, MTND4P30, TMEM212, PCDHGA6, ZNF626, CYB5R5, ZNF843, TMEM68, ZNF738, DAZAP1, SANBR, MTND4LP3, GYG2P1, PCDH11Y, ACTG1P9, GNB2, HTRA4, CCDC169, SEPTIN9, ZNF383, LRRC74B, YBX1, CARM1,
ZNF280D, USHBP1, AGO3, CRPPA, PDCD6IPP2, UBE2Q2P2, HNRNPUL2-BSCL2, TRIM28, SLC26A8, POLN, ZNF598, KDM5C, RNF222, SMG5, PCDHA10, RDH13, FER1L5, ZNF969P, PTPA, SH2D3A, FADS6, SLFN12L, CFAP221, OPRD1, ABHD1,
SUZ12P1, GABPB2, STMN1, LRRD1, PGBD4, IPO5P1, CFAP92, FAAP24, SLC52A1, SNRNP70, NOMO2, KCNJ14, FRG1HP, NCMAP, STPG1, AP5S1, EFCAB3, INTU, AKR1B15, ZNF557, IDO2, HELB, GSDMA, ZNF519, ZNF70
